# GOBP_GLYCEROPHOSPHOLIPID_BIOSYNTHETIC_PROCESS

Organism: Mus musculus
Source: MSigDB 2026.2.Mm, GO biological process

glycerophospholipid biosynthetic process

Members (176):
Pnpla3 Liph Gpat2 Pigv Pdgfb Cept1 Pi4k2b Hycc2 Dgkq Lpcat3 Pitpnm2 Becn1 Pigz Ttc7b Acsl3 Mtmr3 Pip5k1c Agpat5 Pla2g4a Pla2g5 Gpam Alox15 Inpp4b Pik3r1 Ptprq
Inppl1 Lclat1 Pgap3 Pigu Pisd Chka Pigs Cds2 Ptdss1 Pcyt2 Fgf7 Selenoi Agpat4 Abhd4 Pitpnm1 Plscr1 Dgkh Agpat3 Pigp Pdgfa Abhd8 Pip5k1a Tmem150a Pik3c3 Chkb
Dpm1 Pigc Far1 Fabp3 Cln3 Atg14 Lpcat2 Mppe1 Apoa2 Pld2 Hdhd5 Dpm2 Pgap4 Pigb Gpat4 Vac14 Pigh Lipi Gpaa1 Zranb1 Pigf Prkaa1 Inpp5e Rab38 Pi4kb
Spata18 Crls1 Ajuba Piga Dgki Itpkc Dgkk Dhrs7b Abhd5 Pik3cd Pik3c2b Mboat7 Lcat Mtmr4 Impa1 Kat5 Pik3cb Itpkb Pigyl Apoa1 Arv1 Pigg Tamm41 Pip5kl1 Agpat1
Ube3c Atm Etnk1 Pigl Pla2g4c Htr2b Dgke Hycc1 Ip6k1 Dgkg Sh3yl1 Chpt1 Ip6k2 Pik3ca Slc30a5 Smg1 Ip6k3 Bscl2 Pgap2 Pigw Pik3c2a Lpcat1 Pgap1 Htr2c Pip4k2b
Sh3glb1 Pigt Pik3r4 Pip4k2a Agpat2 Pi4k2a Pigq Cds1 Capn2 Plcg2 Etnk2 Pigm Gusb Ptpmt1 Cwh43 Pgs1 Nr1h4 Pik3cg Pign Pitpnc1 Ptdss2 Fig4 Inpp4a Pemt Uvrag
Plch2 Efr3b Prkaa2 Cdipt Pigo Pld1 Pigx Pyurf Fabp5 Ttc7 Pip4k2c Itpka Htr2a Lpin1 Impa2 Pigk Pcyt1a Gpat3 Dgkd Dgka Pcyt1b Dgkb Pip5k1b Pik3c2g Dgkz
Pi4ka

Exact source: GO:0046474
